Regulator: RNF141 (ring finger protein 141)
Species: Homo sapiens
Database: RegNetwork

Targets (1):
- SMURF1 (SMAD specific E3 ubiquitin protein ligase 1)
